microRNA set: hsa circ 0136666
Species: Homo sapiens
Database: miEAA, NPInter mature

microRNAs (1):
hsa-miR-136-3p
